# abolished U2-type prespliceosome assembly

Organism: Schizosaccharomyces pombe
Source: PomBase single-locus phenotype annotations

A cellular process phenotype observed in the vegetative growth phase of the life cycle in which U2-type prespliceosome assembly is abolished. The U2-type prespliceosome is formed by association of the 5' splice site with the U1 snRNP, while the branch point sequence is recognized by the U2 snRNP, and also contains other proteins.

Genes whose perturbation gives this phenotype (3):
- prp11 (ATP-dependent RNA helicase Prp11): prp11-GAT (amino_acid_mutation, Not assayed or wild type, Electrophoretic mobility shift assay data) PMID:14713954; prp11-DAAD (amino_acid_mutation, Not assayed or wild type, Electrophoretic mobility shift assay data) PMID:14713954; prp11-SAA (amino_acid_mutation, Not assayed or wild type, Electrophoretic mobility shift assay data) PMID:22064476; 3 more
- snu2 (ncRNA): snu2+ (wild_type, Knockdown, Electrophoretic mobility shift assay data) PMID:12374752
- prp2 (U2 small nuclear RNA auxiliary factor small subunit, U2AF-59): prp2-2 (amino_acid_mutation, Not assayed or wild type, Electrophoretic mobility shift assay data) PMID:12374752; prp2-3 (unknown, Not assayed or wild type, Electrophoretic mobility shift assay data) PMID:12374752; prp2-C387Y (amino_acid_mutation, Not assayed or wild type, Electrophoretic mobility shift assay data) PMID:12374752

Identifier: FYPO:0003630
Synonyms: abolished U2-type prespliceosome assembly during vegetative growth; U2-type prespliceosome assembly abolished
Parent terms: is a abnormal ribonucleoprotein complex assembly
